GO term: negative regulation of cholesterol import
Species: Sus scrofa
Database: Gene Ontology annotations
Description: Any process that decreases the rate, frequency or extent of cholesterol import. Cholesterol import is the directed movement of cholesterol into a cell or organelle.
Identifier: GO:0060621
Parent terms: is a negative regulation of cholesterol transport; is a regulation of cholesterol import
Regulates: negatively regulates cholesterol import
Aspect: biological process
Evidence codes: IEA electronic annotation

Genes annotated directly (2):
- ADIPOQ (adiponectin, C1Q and collagen domain containing): involved in, IEA
- APOC3 (apolipoprotein C3): involved in, IEA
